Organism: Mus musculus
Source: CellMarker 2.0
Tissue: Heart
Condition: normal

Marker genes (9):
- S100a8 (S100 calcium binding protein A8 (calgranulin A)): experiment (PMID 32431172)
- Ly6g (lymphocyte antigen 6 family member G): experiment (PMID 34289931)
- Cd101 (CD101 antigen): experiment (PMID 34289931)
- Icam1 (intercellular adhesion molecule 1): experiment (PMID 32811295)
- Cxcr4 (C-X-C motif chemokine receptor 4): experiment (PMID 32811295)
- Itga4 (integrin alpha 4): experiment (PMID 32811295)
- Csf3r (colony stimulating factor 3 receptor): experiment (PMID 31661975)
- Itgam (integrin alpha M): experiment (PMID 34289931)
- Ptprc (protein tyrosine phosphatase receptor type C): experiment (PMID 34289931)

Cell type: Neutrophil, Heart
Cell Ontology: CL:0000775
Papers: Single-cell expression profiling reveals dynamic flux of cardiac stromal, vascular and immune cells in health and injury. eLife 2019 (PMID 30912746) | Single-Cell Sequencing of Mouse Heart Immune Infiltrate in Pressure Overload-Driven Heart Failure Reveals Extent of Immune Activation. Circulation 2019 (PMID 31661975) | Single-Cell RNA Sequencing to Dissect the Immunological Network of Autoimmune Myocarditis. Circulation 2020 (PMID 32431172) | Dynamics of Cardiac Neutrophil Diversity in Murine Myocardial Infarction. Circulation research 2020 (PMID 32811295) | Expansion of CD10 neg neutrophils and CD14 + HLA-DR neg/low monocytes driving proinflammatory responses in patients with acute myocardial infarction. eLife 2021 (PMID 34289931)
